Organism: Danio rerio
Source: Alliance of Genome Resources disease annotations
Evidence codes: IEA electronic annotation

Associated genes (2):
- ednrbb (endothelin receptor type Bb): implicated via orthology, IEA based on EDNRB (Hsa)
- ednrba (endothelin receptor type Ba): implicated via orthology, IEA based on EDNRB (Hsa)

Disease: ABCD syndrome
A syndrome that is characterized by albinism, black lock, cell migration disorder of the neurocytes of the gut and sensorineural deafness and has material basis in a mutation in the endothelin B receptor gene (EDNRB).
Identifier: DOID:0050600
Synonyms: ABCDS; albinism, black lock, cell migration disorder of the neurocytes of the gut, and deafness
Parent terms: is a autosomal recessive disease; is a Waardenburg syndrome
